Organism: Homo sapiens
Source: Gene Ontology annotations
Aspect: molecular function
Evidence codes: EXP inferred from experiment; IBA biological aspect of ancestor; IDA direct assay; IEA electronic annotation; ISS sequence or structural similarity; TAS traceable author statement

Genes annotated directly (11):
- ENTPD1 (ectonucleoside triphosphate diphosphohydrolase 1): enables, EXP PMID:8529670; IBA; IEA
- GBP1 (guanylate binding protein 1): enables, IDA PMID:16511497; IDA PMID:28645896; EXP PMID:32510692; EXP PMID:32581219; 3 more
- ENTPD8 (ectonucleoside triphosphate diphosphohydrolase 8): enables, IBA
- ENTPD4 (ectonucleoside triphosphate diphosphohydrolase 4): enables, IDA PMID:10858452; EXP PMID:9556635; IEA; IBA
- ENTPD7 (ectonucleoside triphosphate diphosphohydrolase 7): enables, IBA
- GBP7 (guanylate binding protein 7): enables, ISS
- CANT1 (calcium activated nucleotidase 1): enables, IDA PMID:15248776; IDA PMID:16835225; IBA; IEA
- ENTPD3 (ectonucleoside triphosphate diphosphohydrolase 3): enables, EXP PMID:10231536; EXP PMID:11300774; IBA; IEA
- ENTPD5 (ectonucleoside triphosphate diphosphohydrolase 5): enables, IDA PMID:10400613; IDA PMID:15698960; ISS; IBA; 1 more
- ENTPD2 (ectonucleoside triphosphate diphosphohydrolase 2): enables, EXP PMID:10510450; IBA; IEA
- ENTPD6 (ectonucleoside triphosphate diphosphohydrolase 6): enables, EXP PMID:10948193; IDA PMID:14529283; IBA; IEA

GO term: GDP phosphatase activity
Catalysis of the reaction: GDP + H2O = GMP + phosphate.
Identifier: GO:0004382
Synonyms: guanosine diphosphatase activity; guanosine-diphosphatase activity
Parent terms: is a nucleoside diphosphate phosphatase activity
